Organism: Danio rerio
Source: Gene Ontology annotations
Aspect: biological process
Evidence codes: IEA electronic annotation

Genes annotated directly (3):
- osbpl10a (oxysterol binding protein-like 10a): involved in, IEA
- osbpl10b (oxysterol binding protein-like 10b): involved in, IEA
- osbpl11 (oxysterol binding protein-like 11): involved in, IEA

GO term: phospholipid transfer to membrane
The transfer of a phospholipid from its site of synthesis to the plasma membrane.
Identifier: GO:0006649
Parent terms: is a phospholipid transport; part of membrane organization
